Organism: Bos taurus
Source: Gene Ontology annotations
Aspect: biological process
Evidence codes: IBA biological aspect of ancestor; IEA electronic annotation; ISS sequence or structural similarity

Genes annotated directly (10):
- RIPOR2 (RHO family interacting cell polarization regulator 2): involved in, ISS
- DOCK11 (dedicator of cytokinesis 11): involved in, IBA
- FNBP1L (formin binding protein 1 like): involved in, IEA
- PALM (paralemmin): involved in, IBA; IEA
- MYO3A (myosin IIIA): involved in, IBA
- MYO3B (myosin IIIB): involved in, IBA
- CDC42 (cell division cycle 42): involved in, ISS
- GPM6A (glycoprotein M6A): involved in, ISS
- MIEN1 (migration and invasion enhancer 1): involved in, ISS; IBA
- NRP1 (neuropilin 1): involved in, IBA; IEA

GO term: positive regulation of filopodium assembly
Any process that activates or increases the frequency, rate or extent of the assembly of a filopodium, a thin, stiff protrusion extended by the leading edge of a motile cell such as a crawling fibroblast or amoeba, or an axonal growth cone.
Identifier: GO:0051491
Synonyms: positive regulation of filopodia biosynthesis; positive regulation of filopodia formation; positive regulation of filopodium formation; up regulation of filopodium formation; up-regulation of filopodium formation; upregulation of filopodium formation
Parent terms: is a regulation of filopodium assembly; is a positive regulation of plasma membrane bounded cell projection assembly
Regulates: positively regulates filopodium assembly
